microRNA set: GO0034991 nuclear meiotic cohesin complex
Species: Mus musculus
Database: miEAA, miRWalk GO mature

microRNAs (1):
- mmu-miR-297a-5p
